Organism: Schizosaccharomyces pombe
Source: PomBase single-locus phenotype annotations

Genes whose perturbation gives this phenotype (1):
- tor1 (TORC2 serine/threonine protein kinase Tor1): tor1-T1972A (amino_acid_mutation, Not assayed or wild type, Western blot assay) PMID:24247430

Phenotype: delayed onset of ribosomal S6 protein dephosphorylation during cellular response to nitrogen starvation
A cellular process phenotype in which the dephosphorylation of the ribosomal small subunit protein S6 begins later than normal when the cell is subject to nitrogen starvation.
Identifier: FYPO:0004427
Synonyms: delayed onset of dephosphorylation of ribosomal S6 during cellular response to nitrogen starvation; delayed onset of ribosomal S6 dephosphorylation during cellular response to nitrogen starvation; delayed ribosomal S6 protein dephosphorylation during cellular response to nitrogen starvation
Parent terms: is a abnormal protein dephosphorylation
